Set: RNA polymerase
Organism: Drosophila melanogaster
Source: FlyEnrichr library KEGG 2019
Set type: genes taking part in a curated pathway

Genes (29):
- Ada2a (transcriptional Adaptor 2a)
- CG7339
- Polr1A (RNA polymerase I subunit A)
- Polr1B (RNA polymerase I subunit B)
- Polr1C (RNA polymerase I and III subunit C)
- Polr1D (RNA polymerase I and III subunit D)
- Polr1E (RNA polymerase I subunit E)
- Polr1F (RNA polymerase I subunit F)
- Polr1H (RNA polymerase I subunit H)
- Polr2A (RNA polymerase II subunit A)
- Polr2B (RNA polymerase II subunit B)
- Polr2C (RNA polymerase II subunit C)
- Polr2D (RNA polymerase II subunit D)
- Polr2E (RNA polymerase II, I and III subunit E)
- Polr2F (RNA polymerase II, I and III subunit F)
- Polr2G (RNA polymerase II subunit G)
- Polr2H (RNA polymerase II, I and III subunit H)
- Polr2I (RNA polymerase II subunit I)
- Polr2J (RNA polymerase II subunit J)
- Polr2K (RNA polymerase II, I and III subunit K)
- Polr2L (RNA polymerase II, I and III subunit L)
- Polr3A (RNA polymerase III subunit A)
- Polr3B (RNA polymerase III subunit B)
- Polr3C (RNA polymerase III subunit C)
- Polr3D (RNA polymerase III subunit D)
- Polr3E (RNA polymerase III subunit E)
- Polr3F (RNA polymerase III subunit F)
- Polr3G (RNA polymerase III subunit G)
- Polr3K (RNA polymerase III subunit K)
